Set: translation initiation factor activity
Species: Homo sapiens
Database: Harmonizome dataset GO Molecular Function Annotations 2023
Description: Functions in the initiation of ribosome-mediated translation of mRNA into a polypeptide. (Gene Ontology, GO_0003743)
Link: http://amigo.geneontology.org/amigo/term/GO:0003743
Set type: molecular function
Association: gene-molecular function associations from curated gene annotations
Measurement: association by literature curation

Genes (42):
- AGO2 (argonaute RISC catalytic component 2)
- COPS5 (COP9 signalosome subunit 5)
- EIF1 (eukaryotic translation initiation factor 1)
- EIF1AX (eukaryotic translation initiation factor 1A X-linked)
- EIF1AY (eukaryotic translation initiation factor 1A Y-linked)
- EIF1B (eukaryotic translation initiation factor 1B)
- EIF2B1 (eukaryotic translation initiation factor 2B subunit alpha)
- EIF2B2 (eukaryotic translation initiation factor 2B subunit beta)
- EIF2B3 (eukaryotic translation initiation factor 2B subunit gamma)
- EIF2B4 (eukaryotic translation initiation factor 2B subunit delta)
- EIF2B5 (eukaryotic translation initiation factor 2B subunit epsilon)
- EIF2D (eukaryotic translation initiation factor 2D)
- EIF2S1 (eukaryotic translation initiation factor 2 subunit alpha)
- EIF2S2 (eukaryotic translation initiation factor 2 subunit beta)
- EIF2S3 (eukaryotic translation initiation factor 2 subunit gamma)
- EIF2S3B (eukaryotic translation initiation factor 2 subunit gamma B)
- EIF3B (eukaryotic translation initiation factor 3 subunit B)
- EIF3C (eukaryotic translation initiation factor 3 subunit C)
- EIF3D (eukaryotic translation initiation factor 3 subunit D)
- EIF3E (eukaryotic translation initiation factor 3 subunit E)
- EIF3F (eukaryotic translation initiation factor 3 subunit F)
- EIF3G (eukaryotic translation initiation factor 3 subunit G)
- EIF3H (eukaryotic translation initiation factor 3 subunit H)
- EIF3I (eukaryotic translation initiation factor 3 subunit I)
- EIF3J (eukaryotic translation initiation factor 3 subunit J)
- EIF3K (eukaryotic translation initiation factor 3 subunit K)
- EIF3L (eukaryotic translation initiation factor 3 subunit L)
- EIF3M (eukaryotic translation initiation factor 3 subunit M)
- EIF4A1 (eukaryotic translation initiation factor 4A1)
- EIF4A2 (eukaryotic translation initiation factor 4A2)
- EIF4E (eukaryotic translation initiation factor 4E)
- EIF4E1B (eukaryotic translation initiation factor 4E family member 1B)
- EIF4E2 (eukaryotic translation initiation factor 4E family member 2)
- EIF4E3 (eukaryotic translation initiation factor 4E family member 3)
- EIF4G1 (eukaryotic translation initiation factor 4 gamma 1)
- EIF4G2 (eukaryotic translation initiation factor 4 gamma 2)
- EIF4G3 (eukaryotic translation initiation factor 4 gamma 3)
- EIF5 (eukaryotic translation initiation factor 5)
- EIF5B (eukaryotic translation initiation factor 5B)
- EIF6 (eukaryotic translation initiation factor 6)
- MTIF2 (mitochondrial translational initiation factor 2)
- MTIF3 (mitochondrial translational initiation factor 3)
